Organism: Homo sapiens
Source: Harmonizome dataset GeneSigDB Published Gene Signatures
Set type: PubMedID
Association: gene-PubMedID associations by PubMedID of publication reporting gene signature
Measurement: association by data aggregation

Genes (51):
- GYPC (glycophorin C (Gerbich blood group))
- FBP1 (fructose-bisphosphatase 1)
- CDKN1C (cyclin dependent kinase inhibitor 1C)
- TYMS (thymidylate synthetase)
- PDGFRA (platelet derived growth factor receptor alpha)
- DNASE1L3 (deoxyribonuclease 1L3)
- SEMA6A (semaphorin 6A)
- SELENBP1 (selenium binding protein 1)
- CRLF1 (cytokine receptor like factor 1)
- CD14 (CD14 molecule)
- COBLL1 (cordon-bleu WH2 repeat protein like 1)
- ALDH3A2 (aldehyde dehydrogenase 3 family member A2)
- AADAC (arylacetamide deacetylase)
- SEPTIN4 (septin 4)
- SORBS2 (sorbin and SH3 domain containing 2)
- STAB1 (stabilin 1)
- CHAD (chondroadherin)
- MIMS2 (mitochondrial inner membrane structural 2)
- PLAAT4 (phospholipase A and acyltransferase 4)
- PRKCA (protein kinase C alpha)
- SVEP1 (sushi, von Willebrand factor type A, EGF and pentraxin domain containing 1)
- FGFR1 (fibroblast growth factor receptor 1)
- GPX3 (glutathione peroxidase 3)
- IGF1 (insulin like growth factor 1)
- IGFBP6 (insulin like growth factor binding protein 6)
- CYP11B1 (cytochrome P450 family 11 subfamily B member 1)
- PHYHIP (phytanoyl-CoA 2-hydroxylase interacting protein)
- BABAM2 (BRISC and BRCA1 A complex member 2)
- KCNQ1 (potassium voltage-gated channel subfamily Q member 1)
- ADH1A (alcohol dehydrogenase 1A (class I), alpha polypeptide)
- CREBL2 (cAMP responsive element binding protein like 2)
- HSD3B2 (hydroxy-delta-5-steroid dehydrogenase, 3 beta- and steroid delta-isomerase 2)
- HSD3BP2 (hydroxy-delta-5-steroid dehydrogenase, 3 beta, pseudogene 2)
- SEMA3B (semaphorin 3B)
- NHERF1 (NHERF family PDZ scaffold protein 1)
- ALDH3B1 (aldehyde dehydrogenase 3 family member B1)
- ADH1B (alcohol dehydrogenase 1B (class I), beta polypeptide)
- MAP3K5 (mitogen-activated protein kinase kinase kinase 5)
- MINAR1 (membrane integral NOTCH2 associated receptor 1)
- MYO7A (myosin VIIA)
- CXCL12 (C-X-C motif chemokine ligand 12)
- ALAS1 (5'-aminolevulinate synthase 1)
- PTGDS (prostaglandin D2 synthase)
- PDK2 (pyruvate dehydrogenase kinase 2)
- FBLN1 (fibulin 1)
- TMOD1 (tropomodulin 1)
- AOX1 (aldehyde oxidase 1)
- EPHX2 (epoxide hydrolase 2)
- LMOD1 (leiomodin 1)
- ABCC3 (ATP binding cassette subfamily C member 3)
- PTH1R (parathyroid hormone 1 receptor)

Gene set: 17234769-TableS3b
Study: PMID:17234769
Link: http://genesigdb.org/genesigdb/signaturedetail.jsp?signatureId=17234769-TableS3b
